structural constituent of skin epidermis
Macaca mulatta, Gene Ontology annotations

The action of a molecule that contributes to the structural integrity of an epidermal cutaneous structure.

Identifier: GO:0030280
Parent terms: is a structural molecule activity
Aspect: molecular function
Evidence codes: IBA biological aspect of ancestor; IEA electronic annotation

Genes annotated directly (3):
- PI3 (peptidase inhibitor 3): enables, IEA
- PNPLA1 (patatin like phospholipase domain containing 1): enables, IEA
- TUFT1 (tuftelin 1): enables, IEA

Genes annotated directly: enables, IBA (40):
KRT12, KRT13, KRT16, KRT19, KRT20, KRT23, KRT24, KRT25, KRT26, KRT27, KRT28, KRT3, KRT32, KRT33A, KRT35, KRT37, KRT39, KRT4, KRT40, KRT7, KRT71, KRT73, KRT74, KRT75, KRT76,
KRT78, KRT79, KRT80, KRT82, KRT85, KRT86, KRT9, LOC100424162, LOC697511, LOC705939, LOC706063, LOC706173, LOC706390, LOC718942, LOC718983

Genes annotated directly: enables, IBA; IEA (6):
KRT2 KRT1 LORICRIN KRT10 KRT84 KRT36
